Organism: Homo sapiens
Source: Probes & Drugs

Targets (43):
- ALK (ALK receptor tyrosine kinase): biochemical pActivity 6.8
- AURKA (aurora kinase A): biochemical pActivity 6.95
- BTK (Bruton tyrosine kinase): biochemical pActivity 5.7
- CDK5 (cyclin dependent kinase 5): biochemical pActivity 6.5
- CDK7 (cyclin dependent kinase 7): biochemical pActivity 7.1
- CLK2 (CDC like kinase 2): biochemical pActivity 6.25
- CLK4 (CDC like kinase 4): biochemical pActivity 7.75
- CSF1R (colony stimulating factor 1 receptor): biochemical pActivity 7.75
- DAPK3 (death associated protein kinase 3): biochemical pActivity 5.7
- DYRK1B (dual specificity tyrosine phosphorylation regulated kinase 1B): biochemical pActivity 6.6
- FGFR1 (fibroblast growth factor receptor 1): biochemical pActivity 7.7
- FLT1 (fms related receptor tyrosine kinase 1): biochemical pActivity 7.75
- FLT3 (fms related receptor tyrosine kinase 3): biochemical pActivity 7.05
- FYN (FYN proto-oncogene, Src family tyrosine kinase): biochemical pActivity 6.45
- GSK3A (glycogen synthase kinase 3 alpha): biochemical pActivity 6.2
- GSK3B (glycogen synthase kinase 3 beta): biochemical pActivity 5.8
- IGF1R (insulin like growth factor 1 receptor): biochemical pActivity 7.05
- JAK2 (Janus kinase 2): biochemical pActivity 6.8
- JAK3 (Janus kinase 3): biochemical pActivity 5.6
- KDR (kinase insert domain receptor): biochemical pActivity 8.0
- LCK (LCK proto-oncogene, Src family tyrosine kinase): biochemical pActivity 7.2
- LRRK2 (leucine rich repeat kinase 2): biochemical pActivity 6.85
- LTK (leukocyte receptor tyrosine kinase): biochemical pActivity 6.0
- MAP2K1 (mitogen-activated protein kinase kinase 1): biochemical pActivity 6.15
- MAP2K2 (mitogen-activated protein kinase kinase 2): biochemical pActivity 6.3
- MAP4K4 (mitogen-activated protein kinase kinase kinase kinase 4): biochemical pActivity 6.2
- MAPK8 (mitogen-activated protein kinase 8): biochemical pActivity 5.7
- MAPK9 (mitogen-activated protein kinase 9): biochemical pActivity 6.1
- MST1R (macrophage stimulating 1 receptor): biochemical pActivity 6.1
- NTRK2 (neurotrophic receptor tyrosine kinase 2): biochemical pActivity 5.4
- PAK4 (p21 (RAC1) activated kinase 4): biochemical pActivity 6.5
- PDGFRA (platelet derived growth factor receptor alpha): biochemical pActivity 5.7
- PIM1 (Pim-1 proto-oncogene, serine/threonine kinase): biochemical pActivity 5.35
- PRKAA1 (protein kinase AMP-activated catalytic subunit alpha 1): biochemical pActivity 6.85
- PRKACA (protein kinase cAMP-activated catalytic subunit alpha): biochemical pActivity 6.1
- PRKD3 (protein kinase D3): biochemical pActivity 5.95
- PTK2 (protein tyrosine kinase 2): biochemical pActivity 6.6
- RET (ret proto-oncogene): biochemical pActivity 7.95
- RPS6KA3 (ribosomal protein S6 kinase A3): biochemical pActivity 6.8
- TAOK1 (TAO kinase 1): biochemical pActivity 7.0
- TNK2 (tyrosine kinase non receptor 2): biochemical pActivity 6.7
- TYRO3 (TYRO3 protein tyrosine kinase): biochemical pActivity 6.4
- WEE1 (WEE1 G2 checkpoint kinase): biochemical pActivity 8.6

Compound: PD085915
